abdominal 4 lateral campaniform sensillum lc1
Drosophila melanogaster, FlyBase phenotype annotations (phenotypic class, or the anatomical structure affected)

Any abdominal lateral campaniform sensillum lc1 (FBbt:00002855) that is part of some abdominal segment 4 (FBbt:00000025).

Identifier: FBbt:00002859
Synonyms: abdominal 4 lateral sensillum campaniformium lc1
Parent terms: is a abdominal lateral campaniform sensillum lc1; part of larval abdominal segment 4

Genes whose perturbation gives this phenotype (1):
- Nrg (Neuroglian): Nrg<l10> (larval stage, heat sensitive) PMID:9058324
